Organism: Xenopus laevis
Source: Xenbase phenotype annotations

Genes whose perturbation gives this phenotype (6):
- epha4.S (EPH receptor A4 S homeolog): morpholino injection PMID:27993984
- gja8.S (gap junction protein alpha 8 S homeolog): CRISPR PMID:31872467
- epha4.L (EPH receptor A4 L homeolog): morpholino injection PMID:27993984
- sipa1l3.L (signal induced proliferation associated 1 like 3 L homeolog): morpholino injection PMID:27993984
- gja8.L (gap junction protein alpha 8 L homeolog): CRISPR PMID:31872467
- sipa1l3.S (signal induced proliferation associated 1 like 3 S homeolog): morpholino injection PMID:27993984

Phenotype: decreased size of the lens
An abnormal reduction in the size of the lens.
Identifier: XPO:0128467
Synonyms: abnormally small lens
